# ZNF613 (zinc finger protein 613)

Organism: Homo sapiens
Source: ChEA3 tissue library, endocrine glands
Content: genes co-expressed with the factor in samples of this tissue

Co-expressed genes (300):
LNX1, IL17RB, TNPO3, RDH14, FNBP1L, MIB1, TSSK6, RAB23, KLHL12, GNPDA2, PABIR1, ARF5, NEDD1, CCDC149, ALMS1P1, SNX24, ABCD3, CSRNP2, CALHM5, SYT3, PGM2, CDC7, RTN4IP1, APH1A, GPR63,
CNGA4, ADH5, XRN2, ZNF92, AC008810.1, AL135745.1, RP11-752P2.2, TSLIG3A, TRIM27, RP11-20I20.1, PDSS1, RP11-404P21.8, RPL17P25, OSTCP1, RAD23BP1, RP11-629F19.1, RP11-167N24.3, SLC35E1P1, ACP3, GABRB1, RP11-380G5.3, MUCL1, RPGR, AGGF1P8, QRICH1,
CTD-2528L19.3, MCMBP, ARX, PRR25, BTRC, PTGER4P2, RPL17P26, ZNF689, SAGE4P, PSMD8P1, RP11-748L13.7, TWIST2, IPPKP1, BOLA2P2, POTEB, SP3P, RP11-126O22.9, HNRNPA3P7, LLNLR-271C9.1, PRSS59P, RP1-56K13.6, U66059.29, OR52N4, AC004980.8, RP11-172F4.2,
OR1K1, SAMM50, CBX1, RP11-813P10.2, CBX1P1, AC108448.2, RP11-748L13.2, TMEM270, RNASE13, RP11-2C24.9, RPL12P15, RP11-169K17.2, ANXA8, FABP5P1, CCR12P, CGGBP1, MEX3A, RP11-510M2.7, AC080125.1, GYS1, EIF2B1, EIF4BP8, DHX15, MTND4P5, RP11-777B9.4,
KTN1, LRRC1, SPCS2P1, ADAM8, CCDC102A, RP11-365H23.1, AC133141.1, SNRPGP10, RPL35AP32, RP4-654H19.2, RPL37P1, KRTAP10-6, ANP32E, TXNDC2, DQX1, RP11-417J1.3, RP11-520H14.1, CIR1P1, PPME1, RFX5, DRD5, CYP2AB1P, RP11-550C4.4, ZNF514, MIX23P1,
OR7E104P, MTND1P27, CH17-8C20.5, RP11-83M16.1, CBX1P3, RP11-401N16.2, BTF3L4P4, RP11-368J22.2, CTNNA1, RP4-603I14.3, RP11-453D16.2, CTD-3107M8.1, OR5F1, TEDDM2P, ILF2, RP11-49G2.4, RPS20P5, AAGAB, TSGA10IP, NTSR1, ZNF649, HNRNPA1P65, NFE2L3P1, RRM2B, MATN4,
AC004129.9, BOLA3P3, DYNLT4, RPL37AP8, PPIAP27, RPS18P6, SMIM12, RPSAP66, FAM241B, DMRTC1B, SPDYE19P, CTD-2515H24.1, TSR2, RP11-432F4.2, RP11-486O13.3, COPB2, RPL37AP1, CFL1P6, ADH5P4, SH3GLB1, AC138517.6, LRRC71, CCDC82, SNAI2, AGK,
RETREG2, RPS3AP43, TPR, RP4-725G10.3, RP11-364M6.1, TSPAN6, RPL6P8, RHBDF1P1, OTULIN, SND1, SYCE2, SRPK1, ABCF2, RPS27AP2, RPL36AP29, PPIAP23, DSC1, RP1-140K8.2, SEPTIN2, WDR33, MTND4P4, ZNF609, NIFKP3, FAM169BP, RP3-347M6.1,
RPL21P42, RP11-8P13.1, SERPINB4, BTBD10, SAC3D1, CTB-31N19.4, RP11-407P18.1, VWDE, RNF25, TMEM106C, TTC41P, EYS, ZMYM4, ALG10B, GS1-21A4.2, CBX3P2, RSBN1, PFN4, RPL7AP3, JPH4, PPP2R5E, EIF3A, ZNF214, DENR, COPA,
SPCS3, MYL12BP1, KCNMB2, NXPE4, USP31, HADHA, PDCD6IP, NUBP1, RAET1E, NR2F6, LRRC17, FAN1, VWA3B, SMARCE1, PSME3IP1, COPG2, USP45, PYROXD1, UBE2J2, TRIP6, ZDHHC5, PLGRKT, BLK, LCMT1, YWHAZP3,
KDM3B, CLDN10, KLHL18, C6orf89, PRMT6, INAFM1, NUP160, NUP210L, RPL35P4, DBT, RNF14, ZNF629, MAP3K7, GPD2, WASHC2FP, AP5M1, FSBP, ZDHHC21, RPSAP46, STT3B, SCARB2, ERLIN2, ZNF132, EXOC7, PAFAH1B1,
TMEM248, EIF4H, RP11-347C18.1, GXYLT1P5, MOAP1, WDR35, TMEM214, ZBED8L, AC109829.2, HYDIN, YY1, GORAB, SMARCAD1, RP11-298C3.2, C8orf58, RP11-342F17.2, EXO5, FAM199X, TLCD5, UTP18, ASB10, DNAJC19P1, CCHCR1, PHF2, RPL5P32
